Transcription factor: ZNF775 (zinc finger protein 775)
Species: Homo sapiens
Database: ChEA3 tissue library, skin
Content: genes co-expressed with the factor in samples of this tissue

Co-expressed genes (300):
VPS37D, RP11-486O13.5, RP11-59O2.1, ALG1L14P, GCKR, AC093166.3, SH3RF3, MCRIP1, KRT18P61, MED22, SHISA5, GPS1, GRAMD1A, GALK1, NT5M, CARHSP1, OR10A5, MAPK8IP1, ITM2C, SPINDOC, BTBD2, LYPLA2, UBTD1, CFAP410, TCF3,
SELENON, TEAD2, KLHDC3, CNPY3, LRFN4, RABL6, CSNK1G2, CDIPT, BSG, MARVELD1, CARM1, MTA1, TMEM94, MRPS34, ZNF358, PHF1, FKBP8, SMARCE1P4, PGAP6, STRN4, RP11-463M14.1, SLC25A1, MAP1S, NECTIN2, ACTR1A,
LA16C-360H6.2, LZTS2, AC079767.3, SLC38A12, FLOT2, MAF1, LPCAT1, CDK16, GGN, FAM234A, NME4, MFGE8, RPS15AP10, NELFB, WDR54, PARD6A, CTB-50L17.10, HDHD5, SHKBP1, LRP3, ZNF787, CDC20, SNAI3, GPR137, NIPSNAP1,
BAX, SUMO3, PPP2R1A, RUVBL2, MRPL37, MEGF8, DBN1, TMEM198, TRIR, FAM171A2, LLGL1, PNPLA6, PPP4C, SLC39A1, PRMT1, DTX3, RBM15B, PTPA, SZRD1, SIX5, KLF14, EVI5L, TKT, TSPAN4, CALM3,
STARD3, EHMT2, PPP1R35, AP2S1, SCAMP5, B4GALT2, RAC3, MAZ, SMARCB1, PKN1, SETD1A, IGFLR1, POLG, NACC1, PSMD7, TNIP2, CYC1, TPRN, TRIM28, BAHD1, TSPAN17, DLG4, SLC25A6, MEX3D, DAG1,
RBM38, C16orf96, FGFR1, PCGF2, SLC75A1, PSKH1, TMEM184B, TMUB1, TAB1, MRPS26, PGAM1, UBE2O, APEH, PDAP1, MAD2L2, ZBTB22, SNRPA, MBD3, MTCH1, ERP29, PIK3R2, C8orf33, KLHL17, LMAN2, ZBTB9,
CCDC106, DHRS13, B4GAT1, GARIN1B, LSM14B, RNF220, PCSK4, SYT3, TMEM129, NR2F6, ZBTB45, NADK, PRXL2B, TSR3, GFER, LYSMD4, PYCR1, SMARCD1, BAG6, SGTA, REPIN1, MAGEL2, SND1, GET3, SPATC1L,
SF3A2, ATP6V0E2, OXLD1, ABL1, TADA3, CHCHD10, CNOT3, TRIP6, MED16, BRSK1, RCOR2, FBXL19, SNAPC2, PTPRU, TAF6, PTOV1, ENTREP2, REEP2, PSRC1, UBA1, PAGR1, HMGA1, MIF, WDR24, OBSL1,
HSF1, CTU2, NAGLU, CD276, DDX54, EEF2, SMO, MEN1, CABIN1, CNNM3, RHEB, TMED9, NUCB1, MADCAM1, BOD1, PPP5C, CBX2, URM1, GNAS, ZNF777, WDR18, RP5-1187M17.10, GNA12, SLC4A2, TSC22D4,
STK11, MID1IP1, SCAF1, PELP1, SCYL1, ZNF219, HIRA, LONP1, PLD3, METTL26, SIGMAR1, ATP6AP1, SLX9, RAB34, SORBS3, ZBTB12, SURF4, RFNG, HCFC1, IMPDH1, GAL3ST3, ZMYM3, MGRN1, TRAF7, GNB2,
JMJD8, C19orf53, CHPF, PRSS50, ELK1, SLC33A2, RPL28, GDF1, ALPL, ADRM1, SLC29A1, TRPC4AP, SENP3, RUSF1, NELFE, PDZD4, IQSEC2, RALY, TAFAZZIN, ATG9A, GIT1, RPL8, TTLL12, KIAA2013, ADGRB2,
TEX261, NCLN, GRINA, CCDC92B, C19orf84, PRKCSH, LSM4, FAM131B, UBALD2, EGLN2, RANBP3, PRSS44P, FAM163B, RUSC1, PBX2, PPM1G, DCAF15, ANKRD24, TMEM240, MBOAT7, TMEFF1, ALDH18A1, RBM42, MCRIP2P1, CBS
